Gene list: Lung V2 (HLCA)-ann Level 4-Suprabasal
Species: Homo sapiens
Database: Enrichr library Azimuth 2023
Set type: marker genes of a cell type
Resource: https://azimuth.hubmapconsortium.org/

Genes (9):
TACSTD2, SFN, SERPINB4, KRT17, KLK11, S100A2, KRT5, LDHB, KRT19
